Organism: Canis lupus familiaris
Source: Gene Ontology annotations
Aspect: molecular function
Evidence codes: IEA electronic annotation

Genes annotated directly (1):
- NECAB2 (N-terminal EF-hand calcium binding protein 2): enables, IEA

GO term: A2A adenosine receptor binding
Binding to an A2A adenosine receptor.
Identifier: GO:0031687
Parent terms: is a adenosine receptor binding
